Transcription factor: MEIS1 (Meis homeobox 1)
Species: Homo sapiens
Database: ChEA3 tissue library, adipose
Content: genes co-expressed with the factor in samples of this tissue

Co-expressed genes (300):
HOXA5, ACVR2A, OSBPL6, CHIC2, SAMD12, FBXO21, AMMECR1, NTNG1, HNF1B, RAP2C, CPEB1, ZNF836, ERCC4, SLC41A2, BMPR1B, FAM234B, ARHGAP44, SKIDA1, FAM110B, CPNE5, CNKSR2, CARMIL1, ADH6, INTS6, SLC30A7,
ZNF284, WDR43, ZNF527, SLITRK5, KAT7, ZNF578, GRM3, RSRC1, PITX1, ZNF570, CELF4, WDR36, CTD-2369P2.10, STRIP2, SPATA17, LRRC4C, RP11-473P24.2, LLNLF-187D8.1, RAD52, ZNF268, REEP1, PCNX2, RPS2P45, KIAA1210, GRIN2A,
RP11-334E6.2, MYO9A, GJD2, TOX4, TIAL1, MARVELD3, HMGN1P14, RP11-628J14.1, RP11-93O17.2, RP11-350G24.2, RP11-480O10.2, GINS4, SYT14, PRRT2, UBTFL9, DR1, RPS3AP46, TRIM59, SUZ12P1, NMD3, FGF18, SPATA4, METTL9, PAK3, ZNF66,
AC000367.1, GPATCH2, ZNF286B, DNMT3A, ASB15, GPR35, RP4-569D19.5, RIPPLY3, RP5-994D16.11, HACE1, PCDHB1, SHOX, PCSK6, RAD51C, CTSLP2, AC073055.2, ZNF100, TBR1, RP11-43P5.1, ANKS1B, HAUS5, BCDIN3D, AC091493.1, KBTBD7, STAG2,
CTD-2062F14.2, PGBD4, RND2, MS4A10, SRSF6, GPR85, COA6, ZNF70, GCNT4, MEMO1, AMER3, DCLRE1C, NT5DC3, HSPA1B, CELF5, NCALD, CFAP157, MIMS1, RPGRIP1, FAM76A, ZNF280B, ANK3, DSTYK, MMACHC, PTGIR,
MIR1915HG, EMX2, CDH7, KCNJ3, CD47, GABBR2, FANK1, CDC42SE1, CCNI2, ZDHHC2, METTL2A, GBP1P1, PPIL6, OCLN, PIAS2, ELAVL3, RUNX3, B3GAT2, ARL4A, BICC1, ZNF546, VDAC1P8, EEF1A1P14, SLC14A1, PIGR,
ZNF652, CYCSP35, EYA1, MOGAT3, PPM1N, ALG14, SERAC1, TRIM72, CYP1A2, SLX4IP, CEP41, LRRC37A, KXD1, KICS2, RBM41, SLC3A1, BROX, ZSWIM1, MIA2, SCRG1, SLC60A2P1, GDPGP1, SDC3, ZNF688, NPAS3,
IL5RA, PCDHB9, CDKL1, TRIM41, WNT3, EPPK1, LRRC69, ONECUT2, SENP2, MYOG, SLC15A1, FMR1, ZNF317, PARD6B, PAX5, LANCL3, AFMID, EGLN3, SHISA2, STK31, RNASEH2B, ADRB1, FGF8, MYO15A, DPF3,
RP11-38O23.4, ZBTB20, MPZL3, ROR1, SRCIN1, MAFF, KCNMB4, CACNA1A, BTBD9, ARID3A, GPM6A, CNR2, TIMM50, RP11-229P13.2, PTCH1, ZNF414, KAT8, HEPACAM, PDGFA, PIGX, PLCE1, MRPS23, CCR4, EFR3B, SCYL3,
SUSD6, NUDT6, ZNF333, IFT88, PPARA, PLEKHA3, SLC25A48, RP11-617J18.1, SLC17A8, RP11-503N18.5, PCDH17, SLC26A4, NPFFR1, CNOT9, RGS9, HINFP, SYT12, RPGRIP1L, STXBP4, CEP97, DPP6, TBC1D7, RIC3, APOBEC3D, SYCP3,
C16orf54, PDZD7, MYO3B, FOXP2, PAX1, CNNM2, TRIM38, B4GALT1, VRK3, TMPRSS3, KCNMB1, WDR31, SHROOM1, RBBP5, MTTP, CACNG2, PHIP, CDIN1, PRRG3, DCUN1D3, U2AF1L4, PPIAL4G, PXMP4, TNFRSF13C, TTC39C,
MARVELD2, CHST5, PPP3CA, LIPH, LDB3, RAB12, CD3G, SCUBE1, ZNG1E, RP11-354K4.1, CAMK2B, PRLHR, SOX4, H4C15, KPNB1, SRGAP2B, NAALADL2, MIXL1, BTBD7P1, FGD1, RP11-217O12.1, RAD54L2, PCDHA5, FBXL17, MTHFD2P1
